RPS1B
Saccharomyces cerevisiae, YeastEnrichr library PPI Hubs BioGRID 2018

Set type: interaction partners of the named gene

Genes (67):
- SSB2 (Hsp70 family ATPase SSB2)
- SLF1 (Slf1p)
- RPB3 (DNA-directed RNA polymerase II core subunit RPB3)
- MYO1 (myosin 1)
- GCD11 (translation initiation factor eIF2 subunit gamma)
- UBP3 (mRNA-binding ubiquitin-specific protease UBP3)
- PKP2 (protein kinase PKP2)
- TPD3 (protein phosphatase 2A structural subunit TPD3)
- BFR1 (Bfr1p)
- UTP22 (rRNA-processing protein UTP22)
- RPL18A (60S ribosomal protein eL18 RPL18A)
- CDC55 (protein phosphatase 2A regulatory subunit CDC55)
- RMP1 (Rmp1p)
- UTP9 (Utp9p)
- TIF35 (translation initiation factor eIF3 core subunit g)
- MIS1 (trifunctional formate-tetrahydrofolate ligase/methenyltetrahydrofolate cyclohydrolase/methylenetetrahydrofolate dehydrogenase MIS1)
- CPR6 (peptidylprolyl isomerase CPR6)
- STE12 (homeodomain family transcription factor STE12)
- KGD1 (alpha-ketoglutarate dehydrogenase KGD1)
- DHH1 (DExD/H-box ATP-dependent RNA helicase DHH1)
- VID24 (glucose-induced degradation complex subunit VID24)
- ECM29 (Ecm29p)
- MRD1 (RNA-binding ribosome biosynthesis protein MRD1)
- TSR1 (small subunit rRNA maturation protein TSR1)
- SBP1 (Sbp1p)
- ROK1 (RNA-dependent ATPase ROK1)
- TMA20 (translation machinery-associated protein 20)
- MLP2 (Mlp2p)
- HYP2 (translation elongation factor eIF-5A)
- RRP12 (mRNA-binding protein RRP12)
- RPN1 (proteasome regulatory particle base subunit RPN1)
- TOM1 (E3 ubiquitin-protein ligase TOM1)
- DSN1 (MIND complex subunit DSN1)
- NAF1 (RNA-binding snoRNP assembly protein)
- NUP192 (Nup192p)
- VID30 (glucose-induced degradation complex subunit VID30)
- CRM1 (exportin CRM1)
- ENP1 (snoRNA-binding rRNA-processing protein ENP1)
- RPN11 (proteasome regulatory particle lid subunit RPN11)
- SSA1 (Hsp70 family ATPase SSA1)
- HSP82 (Hsp90 family chaperone HSP82)
- RPF2 (rRNA-binding ribosome biosynthesis protein RPF2)
- PAT1 (deadenylation-dependent mRNA-decapping factor PAT1)
- HOG1 (mitogen-activated protein kinase HOG1)
- PWP2 (snoRNA-binding rRNA-processing protein PWP2)
- SAM50 (SAM complex subunit SAM50)
- NIP1 (translation initiation factor eIF3 core subunit c)
- VAM6 (Vam6p)
- CDC28 (cyclin-dependent serine/threonine-protein kinase CDC28)
- RPN10 (proteasome regulatory particle base subunit RPN10)
- KAP123 (karyopherin KAP123)
- SMT3 (SUMO family protein SMT3)
- RLI1 (Fe-S cluster-binding ribosome biosynthesis protein)
- TIF4631 (translation initiation factor eIF4G)
- GCN1 (Gcn1p)
- FUN19 (Fun19p)
- BRE5 (Bre5p)
- RIO2 (protein kinase RIO2)
- PUF3 (mRNA-binding protein PUF3)
- ESC1 (Esc1p)
- SCD6 (Scd6p)
- GLC7 (type 1 serine/threonine-protein phosphatase catalytic subunit GLC7)
- ORC1 (origin recognition complex subunit 1)
- GIS2 (mRNA-binding translational activator GIS2)
- RLP7 (Rlp7p)
- NAB2 (mRNA-binding protein NAB2)
- SSB1 (Hsp70 family ATPase SSB1)
